Organism: Mus musculus
Source: MSigDB 2026.2.Mm, Mammalian Phenotype Ontology

Members (14):
Calcrl, Gt(ROSA)26Sor, Hhex, Lmna, Lpar4, Mrtfb, Nrp1, Pros1, Ptprj, Rapgef1, S1pr1, Shc1, Tbx1, Zfand5

Gene list: MP_VASCULAR_SMOOTH_MUSCLE_HYPOPLASIA
decrease in the number of normal cells in normal arrangement in the vascular smooth muscle, typically resulting in decreased size
Exact source: MP:0003814
